# PGR (progesterone receptor) (part 11 of 14)

Organism: Homo sapiens
Source: GTRD 20.06
Method: at least one ChIP-seq meta-cluster of the factor in the promoter, -1000 to +100 bp from the transcription start site

Bound genes, continued:
MIR4697HG, MIR4699, MIR4701, MIR4706, MIR4708, MIR4710, MIR4711, MIR4714, MIR4715, MIR4717, MIR4718, MIR4725, MIR4726, MIR4727, MIR4729, MIR4730, MIR4733, MIR4733HG, MIR4734, MIR4736, MIR4737, MIR4739, MIR4740, MIR4746, MIR4748,
MIR4749, MIR4753, MIR4754, MIR4755, MIR4756, MIR4757, MIR4766, MIR4767, MIR4769, MIR4774, MIR4776-2, MIR4779, MIR4787, MIR4790, MIR4795, MIR4797, MIR4798, MIR4799, MIR483, MIR485, MIR486-1, MIR487B, MIR493, MIR494, MIR496,
MIR498, MIR4999, MIR499A, MIR499B, MIR5002, MIR5008, MIR5009, MIR503, MIR5087, MIR5088, MIR5089, MIR5091, MIR5092, MIR5093, MIR5094, MIR5100, MIR511, MIR515-2, MIR516A1, MIR516A2, MIR517A, MIR5188, MIR5189, MIR518A1, MIR5191,
MIR5192, MIR5195, MIR5197, MIR519D, MIR520B, MIR520H, MIR522, MIR526A1, MIR526A2, MIR527, MIR532, MIR541, MIR543, MIR544B, MIR548A2, MIR548A3, MIR548AC, MIR548AJ1, MIR548AK, MIR548AL, MIR548AP, MIR548AQ, MIR548AT, MIR548AU, MIR548AV,
MIR548AW, MIR548AY, MIR548C, MIR548D1, MIR548H2, MIR548H3, MIR548J, MIR548M, MIR548O2, MIR548S, MIR548W, MIR548XHG, MIR548Z, MIR550A1, MIR550A2, MIR550B1, MIR557, MIR5580, MIR5581, MIR5582, MIR5588, MIR5589, MIR559, MIR5591, MIR563,
MIR5680, MIR5682, MIR5684, MIR5685, MIR5689HG, MIR5690, MIR5691, MIR5692A1, MIR5692C1, MIR5694, MIR5695, MIR5696, MIR5698, MIR5699, MIR570, MIR5700, MIR5701-1, MIR5702, MIR5707, MIR5708, MIR572, MIR574, MIR5787, MIR581, MIR582,
MIR583, MIR584, MIR585, MIR587, MIR589, MIR590, MIR593, MIR596, MIR600HG, MIR601, MIR602, MIR604, MIR6068, MIR6070, MIR6072, MIR6074, MIR6075, MIR6076, MIR6077, MIR6079, MIR6080, MIR6081, MIR6082, MIR6085, MIR6089,
MIR6090, MIR6124, MIR6126, MIR6130, MIR6131, MIR615, MIR616, MIR6165, MIR619, MIR620, MIR623, MIR624, MIR625, MIR626, MIR633, MIR635, MIR638, MIR640, MIR641, MIR642A, MIR642B, MIR646, MIR647, MIR648, MIR6499,
MIR6500, MIR6503, MIR6504, MIR6508, MIR6512, MIR6514, MIR6515, MIR655, MIR656, MIR657, MIR659, MIR661, MIR662, MIR663B, MIR665, MIR668, MIR670HG, MIR6715A, MIR6715B, MIR6718, MIR6719, MIR6720, MIR6722, MIR6726, MIR6728,
MIR6730, MIR6735, MIR6737, MIR6738, MIR6739, MIR6740, MIR6744, MIR6745, MIR6746, MIR6747, MIR6749, MIR6750, MIR6752, MIR6754, MIR6757, MIR6759, MIR6760, MIR6761, MIR6762, MIR6763, MIR6765, MIR6766, MIR6767, MIR6769A, MIR6769B,
MIR6771, MIR6774, MIR6775, MIR6776, MIR6777, MIR6779, MIR6781, MIR6783, MIR6784, MIR6786, MIR6790, MIR6792, MIR6794, MIR6797, MIR6799, MIR6801, MIR6802, MIR6804, MIR6806, MIR6807, MIR6809, MIR6810, MIR6811, MIR6813, MIR6815,
MIR6816, MIR6817, MIR6819, MIR6821, MIR6823, MIR6825, MIR6826, MIR6827, MIR6828, MIR6829, MIR6830, MIR6832, MIR6833, MIR6835, MIR6842, MIR6853, MIR6854, MIR6855, MIR6856, MIR6859-1, MIR6860, MIR6863, MIR6864, MIR6865, MIR6868,
MIR6871, MIR6874, MIR6877, MIR6879, MIR6880, MIR6882, MIR6885, MIR6889, MIR6891, MIR6892, MIR6893, MIR6894, MIR7-2, MIR7-3, MIR7-3HG, MIR7106, MIR7111, MIR7150, MIR7152, MIR7153, MIR7155, MIR7159, MIR7160, MIR744, MIR758,
MIR759, MIR760, MIR762, MIR762HG, MIR765, MIR769, MIR770, MIR7702, MIR7843, MIR7845, MIR7848, MIR7849, MIR7850, MIR7851, MIR7854, MIR7974, MIR802, MIR8052, MIR8056, MIR8059, MIR8062, MIR8065, MIR8070, MIR8071-1, MIR8073,
MIR8074, MIR8078, MIR8083, MIR8084, MIR8087, MIR8089, MIR874, MIR877, MIR889, MIR9-1, MIR9-1HG, MIR9-3HG, MIR93, MIR933, MIR942, MIR95, MIR96, MIR99AHG, MIR99B, MIRLET7E, MIRLET7G, MIRLET7I, MIRLET7IHG, MIS12, MIS18A,
MIS18A-AS1, MIS18BP1, MISFA, MISO1, MISP, MISP3, MITD1, MITF, MIX23, MIXL1, MKI67, MKKS, MKLN1, MKLN1-AS, MKNK1, MKNK1-AS1, MKNK2, MKRN1, MKRN2, MKRN2OS, MKRN3, MKRN4P, MKRN7P, MKS1, MKX,
MLC1, MLEC, MLECP1, MLF1, MLF1-DT, MLF2, MLH1, MLH3, MLKL, MLLT1, MLLT10, MLLT10P2, MLLT11, MLLT3, MLLT6, MLN, MLNR, MLPH, MLST8, MLX, MLXIP, MLXIPL, MLYCD, MMAB, MMACHC,
MMACHCP1, MMADHC, MMADHC-DT, MMD, MMD2, MME, MMEL1, MMP10, MMP11, MMP12P1, MMP13, MMP14, MMP15, MMP16, MMP17, MMP19, MMP2, MMP20, MMP20-AS1, MMP21, MMP23B, MMP24, MMP24OS, MMP25, MMP27,
MMP28, MMP7, MMP9, MMRN2, MMS19, MMS22L, MMUT, MN1, MNAT1, MND1, MNMIP1, MNS1, MNT, MNX1, MNX1-AS2, MOAP1, MOB1A, MOB1B, MOB2, MOB3A, MOB3B, MOB3C, MOB4, MOBP, MOCOS,
MOCS1, MOCS2, MOCS2-DT, MOCS3, MOG, MOGAT1, MOGAT2, MOGAT3, MOGS, MOK, MON1A, MON1B, MON2, MON2-AS1, MORC1, MORC2, MORC2-AS1, MORC3, MORC4, MORF4L1, MORF4L1P4, MORF4L2, MORN1, MORN2, MORN3,
MORN4, MORN5, MOSMO, MOSPD1, MOSPD2, MOSPD3, MOV10, MOV10L1, MOXD1, MOXD2P, MPC1, MPC1L, MPC2, MPDU1, MPDU1-AS1, MPDZ, MPEG1, MPG, MPHOSPH10, MPHOSPH10P1, MPHOSPH6, MPHOSPH8, MPHOSPH9, MPI, MPIG6B,
MPL, MPLKIP, MPND, MPO, MPP1, MPP2, MPP3, MPP4, MPP7, MPPE1, MPPED2, MPRIP, MPST, MPV17, MPV17L, MPV17L2, MPV17L2P1, MPZ, MPZL1, MPZL2, MPZL3, MR1, MRAP, MRAP-AS1, MRAP2,
MRAS, MRC1, MRC2, MRE11, MREG, MRFAP1, MRFAP1L1, MRFAP1L2, MRGBP, MRGPRE, MRGPRF, MRGPRF-AS1, MRGPRG, MRGPRG-AS1, MRGPRX13P, MRI1, MRLN, MRM1, MRM2, MRM3, MRM3P1, MRNIP, MRNIP-DT, MRO, MROH1,
MROH2A, MROH2B, MROH3P, MROH5, MROH6, MROH7, MROH7-TTC4, MROH8, MROH9, MRPL1, MRPL10, MRPL11, MRPL12, MRPL13, MRPL14, MRPL15, MRPL16, MRPL17, MRPL18, MRPL19, MRPL2, MRPL20, MRPL20-AS1, MRPL21, MRPL22,
MRPL24, MRPL27, MRPL28, MRPL2P1, MRPL3, MRPL30, MRPL32, MRPL33, MRPL34, MRPL35, MRPL35P2, MRPL36, MRPL37, MRPL38, MRPL39, MRPL4, MRPL40, MRPL41, MRPL42, MRPL42P6, MRPL43, MRPL44, MRPL45, MRPL46, MRPL47,
MRPL48, MRPL49, MRPL50, MRPL50P1, MRPL51, MRPL52, MRPL53, MRPL54, MRPL55, MRPL57, MRPL57P1, MRPL57P6, MRPL57P7, MRPL57P8, MRPL58, MRPL9, MRPS10, MRPS11, MRPS12, MRPS14, MRPS15, MRPS15P1, MRPS16, MRPS16P3, MRPS17,
MRPS18A, MRPS18B, MRPS18C, MRPS2, MRPS21, MRPS21P8, MRPS22, MRPS23, MRPS24, MRPS25, MRPS26, MRPS27, MRPS28, MRPS30, MRPS30-DT, MRPS31, MRPS31P5, MRPS33, MRPS34, MRPS35, MRPS5, MRPS6, MRPS7, MRPS9, MRRF,
MRS2, MRS2P1, MRTFA, MRTFB, MRTO4, MS4A10, MS4A12, MS4A13, MS4A14, MS4A15, MS4A2, MS4A3, MS4A4A, MS4A5, MS4A6A, MS4A6E, MS4A7, MS4A8, MSANTD1, MSANTD2, MSANTD2-AS1, MSANTD2P1, MSANTD3, MSANTD4, MSC,
MSC-AS1, MSH2, MSH2-OT1, MSH3, MSH5, MSH5-SAPCD1, MSH6, MSI1, MSI2, MSI2-AS1, MSL1, MSL2, MSL3, MSL3P1, MSLN, MSLNL, MSMO1, MSMP, MSN, MSR1, MSRA, MSRB1, MSRB2, MSRB3, MSS51,
MST1, MST1L, MST1R, MSTO1, MSX1, MSX2, MT-ATP6, MT-CO1, MT-CO2, MT-CO3, MT-CYB, MT-ND1, MT-ND2, MT-ND3, MT-ND4, MT-ND4L, MT-ND5, MT-ND6, MT-RNR1, MT-RNR2, MT-TA, MT-TC, MT-TD, MT-TE, MT-TF,
MT-TG, MT-TH, MT-TI, MT-TL1, MT-TL2, MT-TM, MT-TN, MT-TP, MT-TQ, MT-TR, MT-TS2, MT-TT, MT-TV, MT-TW, MT-TY, MT1A, MT1B, MT1E, MT1F, MT1G, MT1H, MT1JP, MT1M, MT1P3, MT1X,
MT2A, MT3, MTA1, MTA1-DT, MTA2, MTA3, MTAP, MTAPP2, MTARC1, MTARC2, MTATP6P11, MTATP6P20, MTATP6P26, MTBP, MTCH1, MTCH2, MTCL1, MTCL2, MTCL3, MTCO1P17, MTCO1P20, MTCO1P3, MTCO1P39, MTCO1P54, MTCO2P17,
MTCO2P20, MTCO2P32, MTCO2P33, MTCO2P4, MTCO2P5, MTCO3P12, MTCO3P15, MTCO3P16, MTCO3P20, MTCO3P46, MTCO3P47, MTCP1, MTCYBP27, MTCYBP28, MTCYBP34, MTCYBP37, MTCYBP9, MTDH, MTDHP1, MTDHP2, MTDHP3, MTDHP4, MTDHP5, MTERF1, MTERF2,
MTERF3, MTERF4, MTF1, MTF2, MTFMT, MTFP1, MTFR1, MTFR1L, MTFR2, MTG1, MTG2, MTHFD1, MTHFD1L, MTHFD2, MTHFD2L, MTHFD2P1, MTHFD2P3, MTHFD2P7, MTHFR, MTHFS, MTHFSD, MTIF2, MTIF3, MTLN, MTM1,
MTMR1, MTMR10, MTMR11, MTMR12, MTMR14, MTMR2, MTMR3, MTMR4, MTMR6, MTMR7, MTMR8, MTMR9, MTMR9LP, MTNAP1, MTND1P15, MTND1P2, MTND1P8, MTND2P11, MTND2P12, MTND2P40, MTND2P7, MTND3P12, MTND3P19, MTND3P2, MTND3P23,
MTND3P25, MTND3P4, MTND4LP2, MTND4LP23, MTND4LP30, MTND4LP5, MTND4LP7, MTND4P12, MTND4P15, MTND4P18, MTND4P2, MTND4P35, MTND4P6, MTND5P1, MTND5P11, MTND5P17, MTND5P24, MTND5P31, MTND5P34, MTND6P12, MTND6P18, MTNR1B, MTO1, MTOR, MTOR-AS1,
MTPAP, MTPN, MTR, MTRES1, MTRES1P1, MTREX, MTRF1, MTRF1L, MTRF1LP1, MTRFR, MTRR, MTSS1, MTSS2, MTTP, MTURN, MTUS1, MTUS1-DT, MTUS2, MTX1, MTX2, MTX3, MUC1, MUC12, MUC12-AS1, MUC13,
MUC15, MUC16, MUC17, MUC19, MUC20, MUC21, MUC22, MUC3A, MUC4, MUC5AC, MUC5B, MUC6, MUCL1, MUCL3, MUL1, MUS81, MUSK, MUTYH, MVB12A, MVB12B, MVD, MVK, MVP, MX1, MX2,
MXD1, MXD3, MXD4, MXI1, MXRA5, MXRA7, MXRA8, MYADM, MYADML, MYB, MYBBP1A, MYBL1, MYBL2, MYBPC1, MYBPC2, MYBPC3, MYBPH, MYBPHL, MYC, MYCBP, MYCBP2, MYCBP2-AS1, MYCBP2-AS2, MYCBPAP, MYCL,
MYCL-AS1, MYCN, MYCNOS, MYCNUT, MYD88, MYDGF, MYEF2, MYEOV, MYF5, MYG1, MYG1-AS1, MYH1, MYH10, MYH11, MYH14, MYH15, MYH16, MYH2, MYH3, MYH7B, MYH9, MYH9-DT, MYHAS, MYL10, MYL11,
MYL12-AS1, MYL12A, MYL12B, MYL2, MYL3, MYL4, MYL5, MYL6, MYL6B, MYL6B-AS1, MYL7, MYL9, MYLIP, MYLK, MYLK2, MYLK3, MYLK4, MYMK, MYNN, MYO10, MYO15A, MYO15B, MYO16, MYO18A, MYO18B,
MYO19, MYO1A, MYO1B, MYO1B-AS1, MYO1C, MYO1D, MYO1E, MYO1F, MYO1G, MYO1H, MYO3A, MYO3B, MYO3B-AS1, MYO5A, MYO5B, MYO5C, MYO6, MYO7A, MYO7B, MYO9A, MYO9A-AS1, MYO9B, MYOC, MYOCD, MYOCD-AS1,
MYOCOS, MYOD1, MYOF, MYOG, MYOM1, MYOM2, MYOM3, MYORG, MYOT, MYOZ1, MYOZ2, MYOZ3, MYPN, MYPOP, MYRF, MYRF-AS1, MYRFL, MYRIP, MYSM1, MYT1, MYT1L, MYZAP, MZB1, MZF1, MZT1,
MZT2A, MZT2B, N4BP1, N4BP2, N4BP2L1, N4BP2L2, N4BP3, NAA10, NAA11, NAA15, NAA16, NAA20, NAA25, NAA30, NAA35, NAA38, NAA40, NAA50, NAA50P2, NAA60, NAA80, NAAA, NAALAD2, NAALADL1, NAALADL2,
NAB1, NAB1P1, NAB2, NABP1, NABP2, NACA, NACA2, NACA3P, NACA4P, NACAD, NACAP10, NACC1, NACC2, NADK, NADK2, NADK2-AS1, NADSYN1, NAE1, NAF1, NAGA, NAGK, NAGLU, NAGPA, NAGPA-AS1, NAGS,
NAIF1, NAIP, NALCN, NALCN-AS1, NALF1, NALF2, NALT1, NAMPT, NAMPT-AS1, NAMPTP1, NAMPTP2, NAMPTP3, NANOGP3, NANOS1, NANOS3, NANP, NANS, NAP1L1, NAP1L1P1, NAP1L2, NAP1L3, NAP1L4, NAP1L4P3, NAP1L5, NAP1L5P1,
NAPA, NAPB, NAPEPLD, NAPG, NAPRT, NAPSA, NAPSB, NARF, NARF-AS2, NARS1, NARS2, NASP, NAT1, NAT10, NAT14, NAT16, NAT2, NAT9, NATD1, NAV1, NAV2, NAV2-AS3, NAV3, NAXD, NAXD-AS1,
NAXE, NAXEP1, NBAS, NBDY, NBEA, NBEAL1, NBEAL2, NBEAP4, NBN, NBPF1, NBPF11, NBPF12, NBPF15, NBPF19, NBPF21P, NBPF25P, NBPF26, NBPF3, NBPF9, NBR1, NBR2, NCALD, NCAM1, NCAM1-AS2, NCAM2,
NCAN, NCAPD2, NCAPD3, NCAPG, NCAPG2, NCAPH, NCAPH2, NCBP1, NCBP2, NCBP2AS2, NCBP2L, NCBP3, NCDN, NCEH1, NCF1, NCF2, NCF4, NCF4-AS1, NCK1, NCK1-DT, NCK2, NCKAP1, NCKAP1L, NCKAP5, NCKAP5L,
NCKIPSD, NCLN, NCMAP, NCOA1, NCOA2, NCOA3, NCOA4, NCOA5, NCOA5LP, NCOA6, NCOA7, NCOA7-AS1, NCOR1, NCOR2, NCR2, NCR3, NCR3LG1, NCS1, NCSTN, NDC1, NDC80, NDE1, NDEL1, NDFIP1, NDFIP2,
NDFIP2-AS1, NDNF, NDOR1, NDP, NDP-AS1, NDRG1, NDRG2, NDRG3, NDRG4, NDST1, NDST2, NDST3, NDST4, NDUFA1, NDUFA10, NDUFA11, NDUFA12, NDUFA12P1, NDUFA13, NDUFA2, NDUFA3, NDUFA5, NDUFA6, NDUFA6-DT, NDUFA7,
NDUFA8, NDUFA9, NDUFAB1, NDUFAB1P1, NDUFAF1, NDUFAF2, NDUFAF3, NDUFAF4, NDUFAF5, NDUFAF6, NDUFAF7, NDUFAF8, NDUFB1, NDUFB10, NDUFB11, NDUFB11P1, NDUFB1P2, NDUFB2, NDUFB2-AS1, NDUFB3, NDUFB4, NDUFB4P1, NDUFB4P10, NDUFB4P12, NDUFB4P2,
NDUFB4P3, NDUFB4P6, NDUFB4P8, NDUFB5, NDUFB6, NDUFB7, NDUFB8, NDUFB8P1, NDUFB8P2, NDUFB9, NDUFB9P1, NDUFC1, NDUFC2, NDUFC2-KCTD14, NDUFS1, NDUFS2, NDUFS3, NDUFS4, NDUFS5, NDUFS5P1, NDUFS6, NDUFS7, NDUFS8, NDUFV1, NDUFV1-DT,
NDUFV2, NDUFV2-AS1, NDUFV2P1, NDUFV3, NEAT1, NEB, NEBL, NECAB1, NECAB2, NECAB3, NECAP1, NECAP1P2, NECAP2, NECTIN1, NECTIN1-AS1, NECTIN2, NECTIN2P1, NECTIN3, NECTIN4, NEDD1, NEDD4, NEDD4L, NEDD8, NEDD8-MDP1, NEDD9,
NEFH, NEFHP1, NEFHP2, NEFM, NEGR1, NEIL1, NEIL2, NEIL3, NEK1, NEK10, NEK11, NEK2, NEK2-DT, NEK3, NEK4, NEK4P2, NEK5, NEK6, NEK7, NEK8, NEK9, NELFA, NELFB, NELFCD, NELFE,
NELL1, NELL2, NEMF, NEMP1, NEMP2, NEMP2-DT, NENF, NENFP1, NENFP3, NEO1, NEPRO-AS1, NES, NET1, NETO1, NETO2, NEU1, NEU2, NEU3, NEU4, NEUID, NEURL1, NEURL1-AS1, NEURL1B, NEURL2, NEURL3,
NEURL4, NEUROD1, NEUROD2, NEUROD4, NEUROG1, NEUROG2, NEUROG2-AS1, NEUROG3, NEXMIF, NEXN, NEXN-AS1, NF1, NF1P5, NF2, NFAM1, NFASC, NFAT5, NFATC1, NFATC2, NFATC2IP, NFATC3, NFATC4, NFE2, NFE2L1, NFE2L1-DT,
NFE2L2, NFE2L3, NFIA, NFIA-AS1, NFIA-AS2, NFIB, NFIB-AS1, NFIC, NFIL3, NFIX, NFKB1, NFKB2, NFKBIA, NFKBIB, NFKBID, NFKBIE, NFKBIL1, NFKBIZ, NFRKB, NFS1, NFU1, NFX1, NFXL1, NFYA, NFYB,
NFYC, NGB, NGDN, NGEF, NGF, NGF-AS1, NGFR, NGFR-AS1, NGLY1, NGRN, NHEJ1, NHERF1, NHERF2, NHERF4, NHLH1, NHLRC1, NHLRC2, NHLRC3, NHLRC4, NHP2, NHS, NHSL1, NHSL2, NHSL3, NIBAN1,
NIBAN2, NIBAN3, NICN1, NICOL1, NID1, NID2, NIF3L1, NIFK, NIFK-AS1, NIFKP1, NIFKP2, NIFKP4, NIFKP5, NIFKP8, NIFKP9, NIM1K, NIN, NINJ1, NINJ2, NINJ2-AS1, NINL, NIP7, NIPA1, NIPA2, NIPAL1,
NIPAL2, NIPAL3, NIPAL4, NIPBL, NIPSNAP1, NIPSNAP2, NIPSNAP3A, NIPSNAP3B, NISCH, NIT1, NIT2, NKAIN1, NKAIN2, NKAIN3, NKAIN4, NKAP, NKAPD1, NKAPL, NKAPP1, NKD1, NKD2, NKG7, NKILA, NKIRAS1, NKIRAS2,
NKPD1, NKRF, NKTR, NKX1-1, NKX1-2, NKX2-1, NKX2-2, NKX2-3, NKX2-6, NKX2-8, NKX3-1, NKX3-2, NKX6-1, NKX6-2, NKX6-3, NLE1, NLGN1, NLGN2, NLGN3, NLGN4X, NLK, NLN, NLRC3, NLRC4, NLRC5,
NLRP1, NLRP12, NLRP14, NLRP2, NLRP3, NLRP4, NLRP5, NLRP6, NLRP7, NLRX1, NMB, NMBR, NMD3, NME1, NME1-NME2, NME2, NME3, NME4, NME5, NME6, NME7, NME8, NME9, NMI, NMNAT1,
NMNAT2, NMNAT3, NMRAL1, NMRK1, NMRK2, NMT1, NMT2, NMTRQ-TTG12-1, NMU, NMUR1, NMUR2, NNAT, NNMT, NNT, NOA1, NOAZFP, NOB1, NOBOX, NOC2L, NOC2LP1, NOC3L, NOC4L, NOCT, NOD1, NOD2,
NODAL, NOG, NOL10, NOL11, NOL12, NOL3, NOL4, NOL4L, NOL4L-AS1, NOL4L-DT, NOL6, NOL7, NOL8, NOL8P1, NOL9, NOLC1, NOM1, NOMO1, NOMO2, NOMO3, NONO, NOP10, NOP14, NOP16, NOP2,
NOP35P1, NOP53, NOP53-AS1, NOP56, NOP58, NOP9, NOPCHAP1, NORAD, NOS1, NOS1AP, NOS2, NOS2P1, NOS2P4, NOS3, NOSIP, NOSTRIN, NOTCH1, NOTCH2, NOTCH2NLA, NOTCH3, NOTCH4, NOTUM, NOVA1, NOVA1-DT, NOVA2,
NOX4, NOX4P1, NOX5, NOXA1, NOXO1, NOXRED1, NPAP1, NPAP1P4, NPAP1P6, NPAS1, NPAS2, NPAS3, NPAS4, NPAT, NPB, NPC1, NPC1L1, NPC2, NPDC1, NPEPPS, NPEPPSP1, NPFF, NPFFR1, NPFFR2, NPHP1,
NPHP3, NPHP3-ACAD11, NPHP3-AS1, NPHP4, NPHS1, NPHS2, NPIPB11, NPIPB2, NPIPB8, NPIPP1, NPL, NPLOC4, NPM1, NPM2, NPM3, NPNT, NPPA, NPPA-AS1, NPPB, NPPC, NPR1, NPR2, NPR3, NPRL2, NPRL3,
NPSR1, NPSR1-AS1, NPTN, NPTN-IT1, NPTX1, NPTX2, NPTXR, NPW, NPY, NPY1R, NPY2R, NPY4R, NPY5R, NQO1, NQO1-AS1, NQO1-DT, NQO2, NQO2-AS1, NR0B1, NR0B2, NR1D1, NR1D2, NR1H2, NR1H3, NR1I2,
NR1I3, NR2C1, NR2C2, NR2C2AP, NR2E1, NR2E3, NR2F1, NR2F1-AS1, NR2F2, NR2F2-AS1, NR2F6, NR3C1, NR3C2, NR4A1, NR4A2, NR4A3, NR5A1, NR5A2, NR6A1, NRAD1, NRAL, NRARP, NRAS, NRAV, NRBF2,
NRBP1, NRBP2, NRCAM, NRDC, NRDE2, NREP, NREP-AS1, NREPP1, NREPP2, NRF1, NRG1, NRG1-IT1, NRG2, NRG3, NRG3-AS1, NRG4, NRGN, NRIP1, NRIP2, NRIP3, NRIP3-DT, NRK, NRL, NRM, NRN1,
NRN1L, NRP1, NRP2, NRROS, NRSN1, NRSN2, NRSN2-AS1, NRTN, NRXN1, NRXN1-DT, NRXN2, NRXN2-AS1, NRXN3, NSA2, NSD1, NSD2, NSD3, NSDHL, NSFL1C, NSG1, NSG2, NSL1, NSMAF, NSMCE1, NSMCE1-DT,
NSMCE2, NSMCE3, NSMCE4A, NSMF, NSRP1, NSUN2, NSUN3, NSUN4, NSUN5, NSUN6, NSUN7, NT5C, NT5C1A, NT5C1B, NT5C2, NT5C3A, NT5C3AP1, NT5C3B, NT5DC1, NT5DC2, NT5DC3, NT5DC4, NT5E, NT5M, NTAN1,
NTAN1P2, NTAQ1, NTF3, NTF4, NTHL1, NTM, NTM-AS3, NTMT1, NTMT2, NTN1, NTN4, NTN5, NTNG1, NTNG2, NTPCR, NTRAS, NTRK1, NTRK2, NTRK3, NTRK3-AS1, NTSR1, NTSR2, NUAK1, NUAK2, NUB1,
NUBP1, NUBP2, NUBPL, NUCB1, NUCB1-AS1, NUCB2, NUCKS1, NUCLEOLIN, NUDC, NUDCD1, NUDCD2, NUDCD3, NUDT1, NUDT10, NUDT11, NUDT12, NUDT13, NUDT14, NUDT15, NUDT16, NUDT16-DT, NUDT16L1, NUDT16L2P, NUDT17, NUDT18,
NUDT19, NUDT19P4, NUDT19P5, NUDT19P6, NUDT2, NUDT21, NUDT22, NUDT3, NUDT4, NUDT5, NUDT6, NUDT7, NUDT8, NUDT9, NUF2, NUFIP1, NUFIP2, NUGGC, NUMA1, NUMA1-AS1, NUMBL, NUP107, NUP133, NUP153, NUP155,
NUP160, NUP188, NUP205, NUP210, NUP210L, NUP210P1, NUP214, NUP35, NUP37, NUP42, NUP43, NUP50, NUP50-DT, NUP54, NUP58, NUP62, NUP85, NUP88, NUP93, NUP93-DT, NUP98, NUPR1, NUPR2, NUS1, NUSAP1,
NUTF2, NUTF2P5, NUTM1, NUTM2A-AS1, NUTM2B-AS1, NVL, NWD1, NWD2, NXF1, NXF3, NXN, NXNL1, NXNL2, NXPE1, NXPE2, NXPE3, NXPE4, NXPH1, NXPH2, NXPH3, NXPH4, NXT1, NXT2, NYAP1, NYAP2,
NYNRIN, NYX, OAF, OARD1, OAS1, OAS2, OAS3, OASL, OASL2P, OAT, OAZ1, OAZ2, OAZ3, OBI1, OBI1-AS1, OBP2A, OBP2B, OBSCN, OBSCN-AS1, OBSL1, OCA2, OCEL1, OCIAD1, OCIAD2, OCLN,
OCM, OCRL, OCSTAMP, ODAD1, ODAD2, ODAD3, ODAD4, ODAM, ODC1, ODF1, ODF2, ODF2-AS1, ODF2L, ODR4, OFD1, OFD1P17, OGA, OGDH, OGDHL, OGFOD1, OGFOD2, OGFOD3, OGFR, OGFR-AS1, OGFRL1,
OGG1, OGN, OGT, OIP5, OIP5-AS1, OLA1, OLA1P2, OLAH, OLFM1, OLFM2, OLFM3, OLFML1, OLFML2A, OLFML2B, OLFML3, OLIG1, OLIG2, OLIG3, OLMALINC, OLR1, OMA1, OMD, OMP, ONECUT1, ONECUT2,
ONECUT3, OOEP, OOEP-AS1, OOEPP2, OOSP1P1, OPA1, OPA3, OPALIN, OPCML, OPHN1, OPLAH, OPN3, OPN4, OPRK1, OPRL1, OPRM1, OPTC, OPTN, OR10A3, OR10AD1, OR10AE3P, OR10AH1P, OR10AK1P, OR10B1P, OR10D3,
OR10G3, OR10G4, OR10G7, OR10G8, OR10H5, OR13A1, OR13C3, OR13C8, OR13E1P, OR13J1, OR13K1P, OR13Z3P, OR14A16, OR1H1P, OR1J1, OR1J2, OR1L3, OR1L4, OR2AM1P, OR2AT2P, OR2B11, OR2F2, OR2I1, OR2L9P, OR2T1,
OR2W1-AS1, OR2W2P, OR4A12P, OR4C4P, OR4D10, OR4D11, OR4D5, OR4D7P, OR4F13P, OR4G3P, OR4S1, OR51A8P, OR51C1, OR51D1, OR51E1, OR51E2, OR51R1P, OR51S1, OR52K2, OR5A1, OR5AC1, OR5AP2, OR5BQ1P, OR5BT1P, OR5C1,
OR5J7P, OR5M1, OR5M10, OR6B2, OR6B3, OR6C1, OR6C65, OR6C66P, OR6J1, OR6N2, OR6Q1, OR7A19P, OR7A5, OR7E105P, OR7E106P, OR7E108P, OR7E109P, OR7E116P, OR7E122P, OR7E129P, OR7E130P, OR7E14P, OR7E156P, OR7E159P, OR7E162P,
OR7E23P, OR7E28P, OR7E29P, OR7E2P, OR7E46P, OR7E47P, OR7E4P, OR7E55P, OR7E94P, OR7M1P, OR8A2P, OR8B10P, OR8B6P, OR8B8, OR8F1P, OR8G1, OR8G7P, OR8H3, OR8J2, OR8K4P, OR8U1, OR8X1P, OR9G1, OR9H1, OR9Q1,
ORAI1, ORAI2, ORAI3, ORC1, ORC2, ORC3, ORC4, ORC5, ORC6, ORM1, ORM2, ORMDL1, ORMDL1P1, ORMDL2, ORMDL3, OS9, OSBP, OSBP2, OSBPL10, OSBPL10-AS1, OSBPL11, OSBPL1A, OSBPL3, OSBPL5, OSBPL6,
OSBPL7, OSBPL8, OSBPL9, OSCAR, OSCP1, OSER1, OSER1-DT, OSGEP, OSGEPL1, OSGEPL1-AS1, OSGIN1, OSGIN2, OSM, OSMR, OSR1, OSR2, OST4, OSTC, OSTCP1, OSTCP2, OSTF1, OSTM1, OSTM1-AS1, OSTN, OSTN-AS1,
OTOA, OTOAP1, OTOF, OTOG, OTOP1, OTOP1P1, OTOP2, OTOR, OTP, OTUB1, OTUB2, OTUD1, OTUD3, OTUD4, OTUD5, OTUD6B, OTUD6B-AS1, OTUD7A, OTUD7B, OTULIN, OTULIN-DT, OTULINL, OTX1, OTX2, OTX2-AS1,
OVAAL, OVCA2, OVCH1, OVGP1, OVOL1, OVOL1-AS1, OVOL2, OVOL3, OVOS2P, OXA1L, OXA1L-DT, OXCT1, OXCT2, OXCT2P1, OXER1, OXGR1, OXLD1, OXNAD1, OXR1, OXSM, OXSR1, OXT, OXTR, P2RX1, P2RX2,
P2RX3, P2RX4, P2RX5, P2RX5-TAX1BP3, P2RX6, P2RX7, P2RY1, P2RY10, P2RY11, P2RY12, P2RY13, P2RY14, P2RY2, P2RY6, P2RY8, P3H1, P3H2, P3H2-AS1, P3H3, P3H4, P3R3URF, P3R3URF-PIK3R3, P4HA1, P4HA2, P4HA3,
P4HA3-AS1, P4HB, P4HTM, PA2G4, PAAF1, PABIR1, PABIR2, PABIR3, PABPC1, PABPC1L, PABPC4, PABPC4L, PABPC5, PABPC5-AS1, PABPN1, PABPN1L, PACC1, PACRG, PACRG-AS1, PACRG-AS2, PACRGL, PACS1, PACS2, PACSIN1, PACSIN2,
PACSIN3, PADI2, PADI3, PADI4, PADI6, PAEP, PAEPP1, PAF1, PAFAH1B1, PAFAH1B2, PAFAH1B2P2, PAFAH1B3, PAFAH2, PAG1, PAGE2, PAGE3, PAGE4, PAGE5, PAGR1, PAH, PAICS, PAICSP2, PAIP1, PAIP1P1, PAIP2,
PAIP2B, PAK1, PAK1IP1, PAK2, PAK3, PAK4, PAK5, PAK6-AS1, PALB2, PALD1, PALLD, PALM, PALM2, PALM2AKAP2, PALM2AKAP2-AS1, PALM3, PALMD, PALS1, PALS2, PAM, PAM16, PAMR1, PAN2, PAN3, PANDAR,
PANK1, PANK1-AS1, PANK2, PANK3, PANK3P1, PANK4, PANO1, PANX1, PANX2, PANX3, PAOX, PAPLN, PAPOLA, PAPOLB, PAPOLG, PAPPA, PAPSS1, PAPSS2, PAQR3, PAQR4, PAQR5, PAQR5-DT, PAQR6, PAQR7, PAQR8,
PAQR9, PAQR9-AS1, PARAIL, PARD3, PARD3B, PARD6A, PARD6B, PARD6G, PARD6G-AS1, PARG, PARGP1, PARK7, PARL, PARLP1, PARLP2, PARM1, PARN, PARP1, PARP10, PARP11, PARP12, PARP14, PARP15, PARP16, PARP1P1,
PARP2, PARP3, PARP4, PARP6, PARP8, PARP9, PARPBP, PARS2, PART1, PARVA, PARVB, PARVG, PASK, PATE1, PATJ, PATL1, PATL1-DT, PATL2, PATZ1, PAWR, PAWRP1, PAX1, PAX2, PAX3, PAX4,
PAX5, PAX6, PAX7, PAX8, PAX8-AS1, PAX9, PAXBP1, PAXBP1-AS1, PAXIP1, PAXIP1-DT, PBDC1, PBK, PBLD, PBRM1, PBX1, PBX1-AS1, PBX2, PBX3, PBX4, PC, PCARE, PCAT18, PCAT19, PCAT7, PCBD1,
PCBD2, PCBP1, PCBP1-AS1, PCBP2, PCBP2-OT1, PCBP2P3, PCBP3, PCBP4, PCCA, PCCB, PCDH1, PCDH10, PCDH10-DT, PCDH12, PCDH15, PCDH17, PCDH18, PCDH19, PCDH7, PCDH8, PCDH9, PCDHA10, PCDHA11, PCDHA12, PCDHA13,
PCDHA2, PCDHA4, PCDHA5, PCDHA7, PCDHA9, PCDHAC1, PCDHAC2, PCDHB1-AS1, PCDHB10, PCDHB11, PCDHB12, PCDHB13, PCDHB15, PCDHB17P, PCDHB18P, PCDHB2, PCDHB3, PCDHB4, PCDHB6, PCDHB7, PCDHB8, PCDHB9, PCDHGA1, PCDHGA10, PCDHGA11,
PCDHGA12, PCDHGA2, PCDHGA5, PCDHGA6, PCDHGA7, PCDHGA8, PCDHGB1, PCDHGB2, PCDHGB3, PCDHGB4, PCDHGB5, PCDHGB6, PCDHGB7, PCDHGB8P, PCDHGB9P, PCDHGC3, PCDHGC4, PCDHGC5, PCED1A, PCED1B, PCED1B-AS1, PCED1CP, PCF11, PCGF1, PCGF2,
PCGF3, PCGF3-AS1, PCGF3-AS2, PCGF5, PCGF6, PCID2, PCIF1, PCK1, PCK2, PCLAF, PCLO, PCM1, PCMT1, PCMTD1, PCMTD2, PCNA, PCNAP4, PCNP, PCNPP2, PCNT, PCNX1, PCNX2, PCNX3, PCNX4, PCNX4-DT,
PCOLCE, PCOLCE-AS1, PCOLCE2, PCOTH, PCP4, PCP4L1, PCSK1, PCSK1N, PCSK2, PCSK4, PCSK5, PCSK6, PCSK6-AS1, PCSK7, PCSK9, PCTP, PCYOX1, PCYOX1L, PCYT1A, PCYT1B, PCYT2, PDAP1, PDCD1, PDCD10, PDCD11,
PDCD1LG2, PDCD2, PDCD2L, PDCD2P1, PDCD4, PDCD5, PDCD6, PDCD6IP, PDCD6IP-DT, PDCD6IPP1, PDCD6IPP2, PDCD7, PDCL, PDCL2, PDCL3, PDE11A, PDE1A, PDE1B, PDE1C, PDE2A, PDE2A-AS1, PDE3A, PDE3B, PDE4A, PDE4B,
PDE4C, PDE4D, PDE4D-AS1, PDE4DIP, PDE4DIPP6, PDE5A, PDE6A, PDE6B, PDE6D, PDE6G, PDE7A, PDE7B, PDE7B-AS1, PDE8A, PDE8B, PDE9A, PDE9A-AS1, PDF, PDGFA, PDGFA-DT, PDGFB, PDGFC, PDGFD, PDGFRA, PDGFRB,
PDGFRL, PDHA1, PDHA2, PDHB, PDHX, PDIA2, PDIA3, PDIA4, PDIA5, PDIA6, PDIK1L, PDK1, PDK2, PDK3, PDK4, PDLIM1, PDLIM1P4, PDLIM2, PDLIM3, PDLIM4, PDLIM5, PDLIM7, PDP1, PDP2, PDPK1,
PDPN, PDPR, PDPR2P, PDRG1, PDS5A, PDS5B, PDSS1, PDSS2, PDX1, PDXDC1, PDXDC2P, PDXDC2P-NPIPB14P, PDXK, PDXP, PDXP-DT, PDYN, PDYN-AS1, PDZD11, PDZD2, PDZD4, PDZD7, PDZD8, PDZD9, PDZK1, PDZK1IP1,
PDZK1P1, PDZPH1P, PDZRN3, PDZRN3-AS1, PDZRN4, PEA15, PEA15-AS1, PEAK1, PEAK3, PEAR1, PEBP1, PEBP4, PEBP4-AS1, PECAM1, PECR, PEDS1, PEDS1-UBE2V1, PEF1, PEG10, PEG13, PEG3, PELATON, PELI1, PELI2, PELI3,
PELO, PELO-AS1, PELP1, PELP1-DT, PEMT, PENK, PENK-AS1, PEPD, PER1, PER2, PER3, PERM1, PERP, PES1, PES1P1, PET100, PET117, PEX1, PEX10, PEX11A, PEX11B, PEX11G, PEX12, PEX13, PEX14,
PEX16, PEX19, PEX2, PEX26, PEX3, PEX39, PEX5, PEX5L, PEX6, PEX7, PFAS, PFDN1, PFDN2, PFDN4, PFDN4P1, PFDN4P3, PFDN5, PFDN6, PFKFB1, PFKFB2, PFKFB3, PFKFB3-AS1, PFKFB4, PFKL, PFKM,
PFKP, PFKP-DT, PFN1, PFN2, PFN4, PFPLP, PGA3, PGA5, PGAM1, PGAM1P1, PGAM1P11, PGAM1P13, PGAM1P3, PGAM1P5, PGAM2, PGAM4, PGAM4P2, PGAM5, PGAP1, PGAP2, PGAP3, PGAP4, PGAP6, PGBD1, PGBD2,
PGBD4, PGBD5, PGC, PGCKA1, PGD, PGF, PGGHG, PGGT1B, PGK1, PGK1P2, PGLS, PGLS-DT, PGLYRP1, PGLYRP2, PGLYRP3, PGLYRP4, PGM1, PGM2, PGM2L1, PGM3, PGM5, PGM5-AS1, PGM5P2, PGM5P3-AS1, PGP,
PGPEP1, PGPEP1L, PGR, PGRMC1, PGRMC2, PGS1, PHACTR1, PHACTR2, PHACTR3, PHACTR3-AS1, PHACTR4, PHAF1, PHAX, PHB1, PHB1P17, PHB1P9, PHB2, PHC1, PHC2, PHC3, PHETA1, PHETA2, PHEX, PHEX-AS1, PHF1,
PHF10, PHF11, PHF12, PHF13, PHF14, PHF19, PHF2, PHF20, PHF20L1, PHF21A, PHF21B, PHF23, PHF24, PHF3, PHF5A, PHF6, PHF7, PHF8, PHGDH, PHGR1, PHIP, PHKA1, PHKA2, PHKB, PHKG1,
PHKG1P3, PHKG2, PHLDA1, PHLDA1-AS1, PHLDA2, PHLDA3, PHLDB1, PHLDB2, PHLDB3, PHLPP1, PHLPP2, PHOSPHO1, PHOSPHO2, PHOX2A, PHOX2B-AS1, PHPT1, PHRF1, PHTF1, PHTF2, PHYH, PHYHD1, PHYHIP, PHYHIPL, PHYKPL, PI15,
PI16, PI3, PI4K2A, PI4K2B, PI4KA, PI4KB, PIANP, PIAS1, PIAS2, PIAS3, PIAS4, PIBF1, PICALM, PICART1, PICK1, PICSAR, PID1, PIDD1, PIERCE1, PIERCE2, PIEZO1, PIEZO1P1, PIEZO2, PIF1, PIGA,
PIGB, PIGBOS1, PIGC, PIGF, PIGG, PIGH, PIGK, PIGL, PIGM, PIGN, PIGO, PIGO-AS1, PIGP, PIGPP4, PIGQ, PIGR, PIGS, PIGT, PIGU, PIGUP1, PIGV, PIGW, PIGX, PIGZ, PIH1D1,
PIH1D2, PIK3AP1, PIK3C2A, PIK3C2B, PIK3C2G, PIK3C3, PIK3CA, PIK3CA-DT, PIK3CB, PIK3CD, PIK3CD-AS2, PIK3IP1, PIK3R1, PIK3R2, PIK3R3, PIK3R4, PIK3R5, PIK3R5-DT, PIK3R6, PIKFYVE, PILRA, PILRB, PIM1, PIM2, PIM3,
PIMREG, PIN1, PIN1-DT, PIN4, PINCR, PINK1, PINLYP, PINX1, PIP, PIP4K2A, PIP4K2B, PIP4K2C, PIP4P1, PIP4P2, PIP5K1A, PIP5K1B, PIP5K1C, PIP5KL1, PIPOX, PIPSL, PIR, PIRAT1, PISD, PITHD1, PITPNA,
PITPNA-AS1, PITPNB, PITPNC1, PITPNM1, PITPNM2, PITPNM2-AS1, PITPNM3, PITRM1, PITRM1-AS1, PITX1, PITX1-AS1, PITX2, PITX3, PIWIL1, PIWIL2, PIWIL3, PIWIL4, PIWIL4-AS1, PJA1, PJA2, PJVK, PKD1, PKD1-AS1, PKD1L1, PKD1L1-AS1,
PKD1L2, PKD1P6, PKD2, PKD2L1, PKD2L2, PKDCC, PKDREJ, PKHD1, PKHD1L1, PKIA, PKIA-AS1, PKIB, PKIG, PKLR, PKM, PKMYT1, PKN1, PKN2, PKN3, PKNOX1, PKNOX2, PKNOX2-AS1, PKNOX2-DT, PKP1, PKP2,
PKP3, PKP4, PKP4-AS1, PLA1A, PLA2G10P1, PLA2G12A, PLA2G12B, PLA2G15, PLA2G1B, PLA2G2A, PLA2G2C, PLA2G2E, PLA2G2F, PLA2G3, PLA2G4A, PLA2G4B, PLA2G4C, PLA2G4C-AS1, PLA2G4D, PLA2G4E, PLA2G4E-AS1, PLA2G4F, PLA2G5, PLA2G6, PLA2G7,
PLA2R1, PLAA, PLAAT1, PLAAT2, PLAAT3, PLAAT4, PLAAT5, PLAC1, PLAC8, PLAC9, PLAC9P1, PLAG1, PLAG1P1, PLAGL1, PLAGL2, PLAT, PLAU, PLAUR, PLB1, PLBD1, PLBD1-AS1, PLBD2, PLCB2, PLCB3, PLCB4,
PLCD1, PLCD3, PLCD4, PLCE1, PLCE1-AS2, PLCG1, PLCG1-AS1, PLCH1, PLCH2, PLCL1, PLCL2, PLCXD1, PLCXD2, PLCXD3, PLD1, PLD2, PLD3, PLD4, PLD5, PLD6, PLEC, PLEK, PLEK2, PLEKHA1, PLEKHA2,
PLEKHA3, PLEKHA4, PLEKHA5, PLEKHA6, PLEKHA7, PLEKHA8, PLEKHA8P1, PLEKHB1, PLEKHB2, PLEKHD1, PLEKHF1, PLEKHF2, PLEKHG1, PLEKHG2, PLEKHG3, PLEKHG4, PLEKHG4B, PLEKHG5, PLEKHG6, PLEKHG7, PLEKHH1, PLEKHH2, PLEKHH3, PLEKHJ1, PLEKHM1,
PLEKHM1P1, PLEKHM2, PLEKHM3, PLEKHN1, PLEKHO1, PLEKHO2, PLEKHS1, PLG, PLGRKT, PLIN1, PLIN2, PLIN3, PLIN4, PLIN5, PLK1, PLK2, PLK3, PLK4, PLK5, PLLP, PLN, PLOD1, PLOD2, PLOD3, PLP1,
PLP2, PLPBP, PLPP1, PLPP2, PLPP3, PLPP4, PLPP5, PLPP6, PLPP7, PLPPR1, PLPPR2, PLPPR3, PLPPR5, PLRG1, PLS1, PLS3, PLSCR1, PLSCR2, PLSCR3, PLSCR4, PLTP, PLXDC1, PLXDC2, PLXNA1, PLXNA2,
PLXNA3, PLXNA4, PLXNA4-AS2, PLXNB1, PLXNB2, PLXNB3, PLXNC1, PLXNC1-AS1, PLXND1, PM20D1, PM20D2, PMAIP1, PMEL, PMEPA1, PMF1, PMF1-BGLAP, PMFBP1, PML, PMM1, PMP22, PMPCA, PMPCB, PMS1, PMS2, PMS2CL,
PMS2P1, PMS2P3, PMS2P4, PMS2P7, PMVK, PNCK, PNISR, PNKD, PNKP, PNLDC1, PNLIPRP1, PNLIPRP2, PNLIPRP3, PNMA1, PNMA2, PNMA3, PNMA8A, PNMA8B, PNMA8C, PNMT, PNN, PNN-AS1, PNO1, PNOC, PNP,
PNPLA1, PNPLA2, PNPLA3, PNPLA4, PNPLA5, PNPLA6, PNPLA7, PNPLA8, PNPO, PNPT1, PNRC1, PNRC1-DT, PNRC2, POC1A, POC1B-GALNT4, POC5, PODN, PODNL1, PODXL, PODXL2, POFUT1, POFUT2, POFUT3, POFUT4, POGK,
POGLUT1, POGLUT2, POGLUT3, POGZ, POLA1, POLA2, POLB, POLD1, POLD2, POLD3, POLD4, POLDIP2, POLDIP3, POLE, POLE2, POLE3, POLE4, POLE4P1, POLG, POLG-DT, POLG2, POLH, POLI, POLK, POLL,
POLM, POLN, POLQ, POLR1A, POLR1B, POLR1C, POLR1E, POLR1F, POLR1G, POLR1H, POLR1HASP, POLR2B, POLR2C, POLR2D, POLR2E, POLR2F, POLR2F-AS1, POLR2G, POLR2H, POLR2I, POLR2J, POLR2J3-UPK3BL2, POLR2J4, POLR2K, POLR2L,
POLR2LP1, POLR2M, POLR3A, POLR3B, POLR3C, POLR3D, POLR3DP1, POLR3E, POLR3F, POLR3G, POLR3GL, POLR3H, POLR3K, POLRMT, POLRMTP1, POM121, POM121C, POM121L12, POM121L13P, POM121L2, POM121L3P, POM121L9P, POMC, POMGNT1, POMGNT2,
POMK, POMP, POMT1, POMT2, POMZP3, PON1, PON2, PON3, POP1, POP4, POP5, POP7, POPDC1, POPDC1-AS1, POPDC2, POPDC3, POR, PORCN, PORCN-DT, POT1, POTEA, POTEC, POTEH, POU2AF1, POU2AF3,
POU2F1, POU2F2, POU2F3, POU2F3-AS1, POU3F1, POU3F2, POU3F3, POU4F1, POU4F3, POU5F1, POU5F1P4, POU6F1, POU6F2, POU6F2-AS1, PPA1, PPA2, PPAN, PPAN-P2RY11, PPARA, PPARD, PPARG, PPARGC1A, PPARGC1B, PPAT, PPATP1,
PPBPP2, PPCDC, PPCS, PPDPF, PPDPFL, PPEF1, PPEF2, PPFIA1, PPFIA2, PPFIA2-AS1, PPFIA2-AS2, PPFIA3, PPFIA4, PPFIBP1, PPFIBP2, PPHLN1, PPIA, PPIAP10, PPIAP28, PPIAP30, PPIAP39, PPIAP46, PPIAP51, PPIAP56, PPIAP68,
PPIAP81, PPIAP88, PPIB, PPIC, PPID, PPIE, PPIEL, PPIF, PPIG, PPIH, PPIL1, PPIL2, PPIL3, PPIL4, PPIL6, PPIP5K2, PPL, PPM1A, PPM1B, PPM1D, PPM1E, PPM1F, PPM1G, PPM1H, PPM1J
